GO term: triglyceride metabolic process
Species: Arabidopsis thaliana
Database: Gene Ontology annotations
Description: The chemical reactions and pathways involving triglyceride, any triester of glycerol. The three fatty acid residues may all be the same or differ in any permutation. Triglycerides are important components of plant oils, animal fats and animal plasma lipoproteins.
Identifier: GO:0006641
Synonyms: triacylglycerol metabolic process; triacylglycerol metabolism; triglyceride metabolism
Parent terms: is a acylglycerol metabolic process
Child terms with annotated genes: triglyceride mobilization (1); triglyceride biosynthetic process (30); triglyceride catabolic process (2)
Aspect: biological process
Evidence codes: IBA biological aspect of ancestor; IGI genetic interaction; IMP mutant phenotype

Genes annotated directly (4):
- ABCA9 (ABC2 homolog 11): acts upstream of or within, IMP PMID:23269834
- LPLAT2 (MBOAT (membrane bound O-acyl transferase) family protein): acts upstream of or within, IMP PMID:22233193
- NHO1 (Actin-like ATPase superfamily protein): involved in, IBA
- SDP1 (Patatin-like phospholipase family protein): acts upstream of or within, IGI with SDP1 PMID:28572457

Further genes annotated to more specific terms (31):
- AT1G57600 (MBOAT (membrane bound O-acyl transferase) family protein)
- AT1G72110 (O-acyltransferase (WSD1-like) family protein)
- AT1G73600 (S-adenosyl-L-methionine-dependent methyltransferases superfamily protein)
- AT2G31690 (alpha/beta-Hydrolases superfamily protein)
- AT2G38995 (O-acyltransferase (WSD1-like) family protein)
- AT3G02030 (transferase)
- AT3G26820 (Esterase/lipase/thioesterase family protein)
- AT3G49190 (O-acyltransferase (WSD1-like) family protein)
- AT3G49200 (O-acyltransferase (WSD1-like) family protein)
- AT3G49210 (O-acyltransferase (WSD1-like) family protein)
- AT3G61680 (alpha/beta-Hydrolases superfamily protein)
- AT5G12420 (O-acyltransferase (WSD1-like) family protein)
- AT5G16350 (O-acyltransferase (WSD1-like) family protein)
- AT5G22490 (O-acyltransferase (WSD1-like) family protein)
- AT5G41120 (Esterase/lipase/thioesterase family protein)
- AT5G41130 (Esterase/lipase/thioesterase family protein)
- AT5G53380 (O-acyltransferase (WSD1-like) family protein)
- DGAT2 (diacylglycerol acyltransferase family)
- DGAT3 (diacylglycerol acyltransferase)
- FOP1 (O-acyltransferase (WSD1-like) family protein)
- GPAT9 (glycerol-3-phosphate acyltransferase 9)
- HB2 (hemoglobin 2)
- LPLAT1 (MBOAT (membrane bound O-acyl transferase) family protein)
- OST1 (Protein kinase superfamily protein)
- PDAT (phospholipid:diacylglycerol acyltransferase)
- PES1 (Esterase/lipase/thioesterase family protein)
- PES2 (Esterase/lipase/thioesterase family protein)
- TAG1 (membrane bound O-acyl transferase (MBOAT) family protein)
- TIM (triosephosphate isomerase)
- WRI1 (Integrase-type DNA-binding superfamily protein)
- WSD1 (O-acyltransferase (WSD1-like) family protein)
